GO term: cysteinyl leukotriene receptor activity
Species: Macaca mulatta
Database: Gene Ontology annotations
Description: Combining with a cysteinyl leukotriene to initiate a change in cell activity. Cysteinyl leukotrienes are leukotrienes that contain a peptide group based on cysteine.
Identifier: GO:0001631
Synonyms: CysLT receptor
Parent terms: is a leukotriene receptor activity
Aspect: molecular function
Evidence codes: IBA biological aspect of ancestor

Genes annotated directly (2):
- CYSLTR2 (cysteinyl leukotriene receptor 2): enables, IBA
- CYSLTR1 (cysteinyl leukotriene receptor 1): enables, IBA
